Bifidobacterium longum NCC2705: curated Gene Ontology annotations
Source: UniProt-GOA
Evidence codes: IDA direct assay; ISS sequence or structural similarity

dipeptidase activity (molecular function, GO:0016805)
- pepD (Dipeptidase): enables, IDA PMID:17601807

glycine-tRNA ligase activity (molecular function, GO:0004820)
- glyQS (Glycine--tRNA ligase): enables, ISS

protein dimerization activity (molecular function, GO:0046983)
- glyQS: enables, ISS

proteolysis (biological process, GO:0006508)
- pepD: involved in, IDA PMID:17601807
